Gene set: ccn1
Organism: Homo sapiens
Source: Harmonizome dataset GeneRIF Biological Term Annotations
Set type: biological term
Association: gene-biological term associations from literature-supported statements describing functions of genes
Measurement: association by literature curation

Genes (20):
- CCN3 (cellular communication network factor 3)
- ITGAV (integrin subunit alpha V)
- MMP1 (matrix metallopeptidase 1)
- CYCS (cytochrome c, somatic)
- TNF (tumor necrosis factor)
- CXCL12 (C-X-C motif chemokine ligand 12)
- FOS (Fos proto-oncogene, AP-1 transcription factor subunit)
- MAPK1 (mitogen-activated protein kinase 1)
- TAC1 (tachykinin precursor 1)
- VEGFA (vascular endothelial growth factor A)
- ITGA6 (integrin subunit alpha 6)
- FOXO3 (forkhead box O3)
- ITGB1 (integrin subunit beta 1)
- CCN1 (cellular communication network factor 1)
- CCN2 (cellular communication network factor 2)
- RAC1 (Rac family small GTPase 1)
- JUN (Jun proto-oncogene, AP-1 transcription factor subunit)
- BATF2 (basic leucine zipper ATF-like transcription factor 2)
- MAPK3 (mitogen-activated protein kinase 3)
- YY1AP1 (YY1 associated protein 1)
